# thoracic vertebral fusion

Organism: Mus musculus
Source: Mouse Genome Informatics, Mammalian Phenotype annotations of single-gene genotypes

the union of one or more thoracic vertebrae into a single structure

Genes whose perturbation gives this phenotype (14):
- Axin1 (axin 1): Axin1<Fu-ki>/Axin1<+>
- Bmal1 (basic helix-loop-helix ARNT like 1): Bmal1<tm1Bra>/Bmal1<tm1Bra> PMID:15739187
- Bmp4 (bone morphogenetic protein 4): Bmp4<tm2Blh>/Bmp4<+> PMID:16624858
- Cacna1s (calcium channel, voltage-dependent, L type, alpha 1S subunit): Cacna1s<mdg>/Cacna1s<mdg> PMID:14300095
- Dmrt2 (doublesex and mab-3 related transcription factor 2): Dmrt2<tm1Rjo>/Dmrt2<tm1Rjo> PMID:16387292
- Flnb (filamin, beta): Flnb<skm2>/Flnb<skm2> PMID:23979929
- Jsr (jumbled spine and ribs): Jsr/Jsr<+> PMID:10051313; Jsr/Jsr PMID:10051313
- Myf5 (myogenic factor 5): Myf5<tm3(cre)Sor>/Myf5<tm3(cre)Sor> PMID:11060232
- Ndc1 (NDC1 transmembrane nucleoporin): Ndc1<sks>/Ndc1<sks> PMID:3220432
- Nrarp (Notch-regulated ankyrin repeat protein): Nrarp<tm1Grid>/Nrarp<tm1Grid> PMID:21998026
- rh (rachiterata): rh/rh PMID:4837306
- Slc35a3 (solute carrier family 35 (UDP-N-acetylglucosamine (UDP-GlcNAc) transporter), member 3): Slc35a3<em1Tfric>/Slc35a3<em1Tfric> PMID:37053259
- T (brachyury, T-box transcription factor T): T<c>/T<+> PMID:5906493
- Wbp11 (WW domain binding protein 11): Wbp11<em1Gcha>/Wbp11<+> PMID:33276377

Identifier: MP:0004623
Synonyms: fusied thoracic vertebrae; fusion of thoracic vertebrae; thoracic vertebral ankylosis
Parent terms: is a abnormal thoracic vertebrae morphology; is a vertebral fusion
